Gene set: caudal
Species: Homo sapiens
Database: Harmonizome dataset GeneRIF Biological Term Annotations
Description: Caudal is a geometric modifier which indicates a position towards the tail. (Experimental Factor Ontology, EFO_0001908)
Set type: biological term
Association: gene-biological term associations from literature-supported statements describing functions of genes
Measurement: association by literature curation

Genes (16):
FGFR2, CELSR1, PHOX2B, CCL25, CYP26A1, PCSK5, CDX2, WNT5A, AXIN1, LHX9, GDF11, CASP3, CFTR, DVL2, LHX4, TRPV1
